cellular transition metal ion homeostasis (GO:0046916)
Caenorhabditis elegans, WormEnrichr library GO Biological Process AutoRIF Predicted zscore

Set type: genes predicted for the term from their co-expression with genes already linked to it

Genes (200):
F28C1.3, gpa-17, enpp-1, math-3, F16F9.4, math-26, fut-1, C18B2.5, dapk-1, Y43C5A.2, ncr-1, tyr-6, otpl-3, ifp-1, zipt-2.1, ZK1055.6, drh-2, T16G12.1, adt-2, tdo-2, nep-22, cest-26, ZK1290.13, pfas-1, F55H12.3,
math-4, T19D12.6, mrp-3, dct-6, rskn-2, trak-1, dhcr-24, F49E2.2, cnnm-2, C34F6.10, irg-7, srap-1, ets-4, F54D1.6, klp-4, pgp-3, C01B9.1, dec-7, tre-3, adah-1, fard-1, sma-4, nrfl-1, abt-4, pgp-10,
F21A3.11, catp-5, W07G4.5, nhr-130, mans-2, R10E8.6, Y38F2AR.12, pgp-11, ptr-13, F13D2.1, acox-1.6, haf-9, catp-7, apy-1, C14H10.3, Y47G6A.5, tre-4, T02C5.1, rege-1, C26B9.5, kgb-1, xdh-1, smp-2, dlk-1, itr-1,
T28F3.8, cyp-33C7, Y32F6A.4, F56F10.1, ctsa-2, vha-6, mct-4, fbl-1, pcp-3, him-4, gba-1, kola-2, gon-1, nhr-14, ampd-1, unc-82, acs-5, twk-34, tmbi-4, acl-7, ncx-2, tps-2, alh-12, oac-46, haf-4,
nhr-144, crim-1, dsc-4, mfsc-1, cest-32, acy-3, scav-1, F46G10.2, eps-8, pbo-4, wdr-62, klf-1, C44H9.5, cest-9.2, hmit-1.3, mrp-1, R07E3.1, ipla-7, egl-8, hex-2, kcc-2, F42G2.2, C27H5.2, inx-16, pes-7,
hir-1, F21D5.3, cpna-1, bar-1, ZC506.1, Y70G10A.3, math-20, gcp-2.1, acs-22, F09B12.3, F07A11.4, M04C3.1, ptr-21, kola-5, ZC190.4, ivns-1, sma-10, fshr-1, mlk-1, F56D5.6, itx-1, Y105C5A.24, Y102A11A.3, T21C9.6, ifb-2,
lfe-2, sma-5, pmp-2, R09H10.5, mth-1, ugt-58, plc-2, ceh-18, tmem-135, unk-1, ptr-24, ifd-1, cpz-2, vhp-1, F47G3.1, F41C3.2, gei-1, hpo-34, T19D12.2, C38H2.2, nhr-45, F17C11.12, kcc-1, tps-1, H14N18.4,
Y54F10AM.8, C25F9.5, egl-15, K02C4.5, T23F2.2, tep-1, lrp-1, camt-1, pmp-4, sgk-1, nhr-8, ace-2, H10D12.2, ifo-1, Y32F6B.1, B0303.11, bgal-2, hum-8, ges-1, pcp-1, fut-8, F32B5.6, lin-18, vha-20, nhr-5
